Organism: Drosophila melanogaster
Source: Alliance of Genome Resources disease annotations
Evidence codes: IEA electronic annotation

Associated genes (1):
- Cam (Calmodulin): implicated via orthology, IEA based on CALM1 (Hsa)

Disease: long QT syndrome 14
A long QT syndrome that has material basis in dominant inheritance of mutation in the CALM1 gene on chromosome 14q32.11.
Identifier: DOID:0110655
Synonyms: LQT14
Parent terms: is a autosomal dominant disease; is a long QT syndrome
